Familial Hypophosphatemic Rickets
Rattus norvegicus, Rat Genome Database disease ontology annotations

A hereditary disorder characterized by HYPOPHOSPHATEMIA; RICKETS; OSTEOMALACIA; renal defects in phosphate reabsorption and vitamin D metabolism; and growth retardation. Autosomal and X-linked dominant and recessive variants have been reported.

Identifier: DOID:9007505
Synonyms: hereditary hypophosphatemic rickets; hereditary vitamin D resistant rickets; HPDR; HYP
Parent terms: is a Hypophosphatemic Rickets; is a Familial Hypophosphatemia
Child terms with annotated genes: X-linked hypophosphatemic rickets (4); hereditary hypophosphatemic rickets with hypercalciuria (3); autosomal dominant hypophosphatemic rickets (1); autosomal recessive hypophosphatemic rickets (2); X-linked recessive hypophosphatemic rickets (1)
Evidence codes: ISO sequence orthology

Genes annotated directly (3):
- Clcn5 (Cl-/H+ antiporter 5): ISO from CTD
- Phex (phosphate regulating endopeptidase X-linked): ISO from CTD PMID:11414762
- Vdr (vitamin D receptor): ISO from ClinVar PMID:10204116; ISO from ClinVar PMID:21168462

Further genes annotated to more specific terms (8):
Bglap, Dmp1, Enpp1, Fam20c, Fgf23, Pth, Slc34a1, Slc34a3
